Disease: nuclear type mitochondrial complex I deficiency 8
Species: Homo sapiens
Database: Alliance of Genome Resources disease annotations
Description: A nuclear type mitochondrial complex I deficiency that has material basis in homozygous or compound heterozygous mutation in the NDUFS3 gene on chromosome 11p11.2.
Identifier: DOID:0112081
Synonyms: MC1DN8; NDUFS3-RELATED CONDITION
Parent terms: is a autosomal recessive disease; is a nuclear type mitochondrial complex I deficiency
Evidence codes: IAGP association of genotype and phenotype

Associated genes (1):
- NDUFS3 (NADH:ubiquinone oxidoreductase core subunit S3): implicated, IAGP
